# Pancreatic cancer

Organism: Homo sapiens
Source: miEAA, KEGG mature

microRNAs (1610):
hsa-let-7a-2-3p hsa-let-7a-3p hsa-let-7a-5p hsa-let-7b-3p hsa-let-7b-5p hsa-let-7c-3p hsa-let-7c-5p hsa-let-7d-5p hsa-let-7e-5p hsa-let-7f-1-3p hsa-let-7f-2-3p hsa-let-7f-5p hsa-let-7g-3p hsa-let-7g-5p hsa-let-7i-5p hsa-miR-1-3p hsa-miR-1-5p hsa-miR-100-3p hsa-miR-100-5p hsa-miR-101-3p hsa-miR-101-5p hsa-miR-103a-3p hsa-miR-103b hsa-miR-105-5p hsa-miR-106a-3p
hsa-miR-106a-5p hsa-miR-106b-5p hsa-miR-107 hsa-miR-10a-5p hsa-miR-10b-5p hsa-miR-1178-3p hsa-miR-1178-5p hsa-miR-1179 hsa-miR-1181 hsa-miR-1182 hsa-miR-1183 hsa-miR-1185-1-3p hsa-miR-1185-2-3p hsa-miR-1193 hsa-miR-1197 hsa-miR-1199-3p hsa-miR-1200 hsa-miR-1202 hsa-miR-1206 hsa-miR-1207-3p hsa-miR-1207-5p hsa-miR-122-3p hsa-miR-122-5p hsa-miR-1224-3p hsa-miR-1225-3p
hsa-miR-1227-3p hsa-miR-1228-3p hsa-miR-1229-3p hsa-miR-122b-3p hsa-miR-1233-3p hsa-miR-1233-5p hsa-miR-1234-3p hsa-miR-1236-3p hsa-miR-1237-5p hsa-miR-124-3p hsa-miR-124-5p hsa-miR-1243 hsa-miR-1244 hsa-miR-1245a hsa-miR-1245b-3p hsa-miR-1247-3p hsa-miR-1248 hsa-miR-1249-5p hsa-miR-1251-5p hsa-miR-1252-3p hsa-miR-1253 hsa-miR-1255a hsa-miR-1255b-5p hsa-miR-1257 hsa-miR-1258
hsa-miR-125a-3p hsa-miR-125a-5p hsa-miR-125b-1-3p hsa-miR-125b-5p hsa-miR-126-3p hsa-miR-126-5p hsa-miR-1260a hsa-miR-1260b hsa-miR-1261 hsa-miR-1264 hsa-miR-1265 hsa-miR-1266-3p hsa-miR-1267 hsa-miR-1268a hsa-miR-1268b hsa-miR-1271-3p hsa-miR-1271-5p hsa-miR-1272 hsa-miR-1273h-5p hsa-miR-1276 hsa-miR-1277-5p hsa-miR-128-1-5p hsa-miR-128-3p hsa-miR-1283 hsa-miR-1284
hsa-miR-1285-3p hsa-miR-1287-3p hsa-miR-1288-3p hsa-miR-1288-5p hsa-miR-1289 hsa-miR-129-2-3p hsa-miR-129-5p hsa-miR-1293 hsa-miR-1294 hsa-miR-1295b-5p hsa-miR-1296-3p hsa-miR-1296-5p hsa-miR-1298-5p hsa-miR-1299 hsa-miR-1301-5p hsa-miR-1303 hsa-miR-1304-5p hsa-miR-1306-3p hsa-miR-1307-3p hsa-miR-130a-3p hsa-miR-130b-3p hsa-miR-130b-5p hsa-miR-132-3p hsa-miR-1321 hsa-miR-1324
hsa-miR-133a-3p hsa-miR-133a-5p hsa-miR-133b hsa-miR-134-3p hsa-miR-134-5p hsa-miR-1343-3p hsa-miR-1343-5p hsa-miR-135a-5p hsa-miR-135b-3p hsa-miR-135b-5p hsa-miR-136-5p hsa-miR-137-3p hsa-miR-138-2-3p hsa-miR-138-5p hsa-miR-139-3p hsa-miR-139-5p hsa-miR-140-3p hsa-miR-140-5p hsa-miR-141-3p hsa-miR-141-5p hsa-miR-142-3p hsa-miR-142-5p hsa-miR-143-3p hsa-miR-143-5p hsa-miR-144-3p
hsa-miR-144-5p hsa-miR-145-3p hsa-miR-145-5p hsa-miR-1468-3p hsa-miR-146a-3p hsa-miR-146a-5p hsa-miR-146b-5p hsa-miR-1470 hsa-miR-1471 hsa-miR-147a hsa-miR-148a-3p hsa-miR-148a-5p hsa-miR-148b-3p hsa-miR-149-3p hsa-miR-149-5p hsa-miR-150-3p hsa-miR-150-5p hsa-miR-151a-3p hsa-miR-151a-5p hsa-miR-151b hsa-miR-152-3p hsa-miR-153-5p hsa-miR-1537-5p hsa-miR-1539 hsa-miR-154-3p
hsa-miR-154-5p hsa-miR-155-3p hsa-miR-155-5p hsa-miR-15a-5p hsa-miR-15b-5p hsa-miR-16-1-3p hsa-miR-16-5p hsa-miR-17-5p hsa-miR-181a-5p hsa-miR-181b-2-3p hsa-miR-181b-3p hsa-miR-181b-5p hsa-miR-181c-5p hsa-miR-182-5p hsa-miR-1825 hsa-miR-1827 hsa-miR-183-3p hsa-miR-183-5p hsa-miR-184 hsa-miR-185-3p hsa-miR-185-5p hsa-miR-186-5p hsa-miR-187-5p hsa-miR-188-3p hsa-miR-188-5p
hsa-miR-18a-3p hsa-miR-18a-5p hsa-miR-18b-3p hsa-miR-18b-5p hsa-miR-1908-5p hsa-miR-1909-3p hsa-miR-190a-3p hsa-miR-191-5p hsa-miR-1910-3p hsa-miR-1911-3p hsa-miR-1912-3p hsa-miR-1913 hsa-miR-1914-3p hsa-miR-1914-5p hsa-miR-1915-3p hsa-miR-1915-5p hsa-miR-192-3p hsa-miR-192-5p hsa-miR-193a-3p hsa-miR-193a-5p hsa-miR-193b-3p hsa-miR-194-3p hsa-miR-194-5p hsa-miR-195-3p hsa-miR-195-5p
hsa-miR-196a-3p hsa-miR-196a-5p hsa-miR-196b-5p hsa-miR-197-3p hsa-miR-197-5p hsa-miR-1972 hsa-miR-1976 hsa-miR-198 hsa-miR-199a-3p hsa-miR-199a-5p hsa-miR-199b-3p hsa-miR-199b-5p hsa-miR-19a-3p hsa-miR-19b-1-5p hsa-miR-19b-3p hsa-miR-200a-3p hsa-miR-200b-3p hsa-miR-200c-3p hsa-miR-200c-5p hsa-miR-202-3p hsa-miR-202-5p hsa-miR-203a-3p hsa-miR-203a-5p hsa-miR-203b-3p hsa-miR-204-3p
hsa-miR-204-5p hsa-miR-205-3p hsa-miR-205-5p hsa-miR-2054 hsa-miR-206 hsa-miR-208a-3p hsa-miR-208b-3p hsa-miR-20a-3p hsa-miR-20a-5p hsa-miR-20b-3p hsa-miR-20b-5p hsa-miR-21-3p hsa-miR-21-5p hsa-miR-210-3p hsa-miR-211-3p hsa-miR-211-5p hsa-miR-2110 hsa-miR-2115-3p hsa-miR-2115-5p hsa-miR-2116-5p hsa-miR-2117 hsa-miR-212-3p hsa-miR-212-5p hsa-miR-214-3p hsa-miR-214-5p
hsa-miR-215-5p hsa-miR-216a-3p hsa-miR-216a-5p hsa-miR-216b-3p hsa-miR-216b-5p hsa-miR-217-5p hsa-miR-218-1-3p hsa-miR-218-5p hsa-miR-219a-1-3p hsa-miR-219a-2-3p hsa-miR-219a-5p hsa-miR-22-3p hsa-miR-22-5p hsa-miR-221-3p hsa-miR-221-5p hsa-miR-222-3p hsa-miR-222-5p hsa-miR-223-3p hsa-miR-223-5p hsa-miR-224-3p hsa-miR-224-5p hsa-miR-2276-5p hsa-miR-2277-3p hsa-miR-2355-5p hsa-miR-2392
hsa-miR-23a-3p hsa-miR-23a-5p hsa-miR-23b-3p hsa-miR-23b-5p hsa-miR-24-3p hsa-miR-2467-3p hsa-miR-2467-5p hsa-miR-25-3p hsa-miR-25-5p hsa-miR-2682-3p hsa-miR-2682-5p hsa-miR-26a-1-3p hsa-miR-26a-5p hsa-miR-26b-5p hsa-miR-27a-3p hsa-miR-27a-5p hsa-miR-27b-3p hsa-miR-28-3p hsa-miR-28-5p hsa-miR-2861 hsa-miR-296-3p hsa-miR-296-5p hsa-miR-297 hsa-miR-298 hsa-miR-299-3p
hsa-miR-299-5p hsa-miR-29a-3p hsa-miR-29b-1-5p hsa-miR-29b-3p hsa-miR-29c-3p hsa-miR-300 hsa-miR-301a-3p hsa-miR-301a-5p hsa-miR-301b-3p hsa-miR-301b-5p hsa-miR-302a-3p hsa-miR-302a-5p hsa-miR-302b-3p hsa-miR-302b-5p hsa-miR-302c-3p hsa-miR-302c-5p hsa-miR-302d-3p hsa-miR-302d-5p hsa-miR-302f hsa-miR-3064-3p hsa-miR-3065-5p hsa-miR-30a-3p hsa-miR-30a-5p hsa-miR-30b-3p hsa-miR-30b-5p
hsa-miR-30c-1-3p hsa-miR-30c-2-3p hsa-miR-30c-5p hsa-miR-30d-3p hsa-miR-30d-5p hsa-miR-30e-3p hsa-miR-30e-5p hsa-miR-31-3p hsa-miR-31-5p hsa-miR-3116 hsa-miR-3120-3p hsa-miR-3123 hsa-miR-3124-3p hsa-miR-3125 hsa-miR-3126-5p hsa-miR-3127-3p hsa-miR-3127-5p hsa-miR-3128 hsa-miR-3129-5p hsa-miR-3130-5p hsa-miR-3132 hsa-miR-3134 hsa-miR-3135a hsa-miR-3135b hsa-miR-3136-3p
hsa-miR-3137 hsa-miR-3138 hsa-miR-3139 hsa-miR-3140-3p hsa-miR-3140-5p hsa-miR-3144-3p hsa-miR-3145-5p hsa-miR-3147 hsa-miR-3148 hsa-miR-3149 hsa-miR-3150a-3p hsa-miR-3150b-3p hsa-miR-3152-3p hsa-miR-3153 hsa-miR-3154 hsa-miR-3155a hsa-miR-3155b hsa-miR-3156-3p hsa-miR-3156-5p hsa-miR-3157-3p hsa-miR-3157-5p hsa-miR-3158-5p hsa-miR-3159 hsa-miR-3160-3p hsa-miR-3161
hsa-miR-3162-3p hsa-miR-3162-5p hsa-miR-3163 hsa-miR-3165 hsa-miR-3169 hsa-miR-3170 hsa-miR-3174 hsa-miR-3175 hsa-miR-3179 hsa-miR-3180 hsa-miR-3180-3p hsa-miR-3183 hsa-miR-3184-5p hsa-miR-3187-5p hsa-miR-3188 hsa-miR-3189-5p hsa-miR-3190-3p hsa-miR-3190-5p hsa-miR-3191-5p hsa-miR-3192-5p hsa-miR-3193 hsa-miR-3194-3p hsa-miR-3194-5p hsa-miR-3196 hsa-miR-3199
hsa-miR-32-3p hsa-miR-32-5p hsa-miR-3200-5p hsa-miR-3202 hsa-miR-320a-3p hsa-miR-320b hsa-miR-323a-3p hsa-miR-323a-5p hsa-miR-323b-3p hsa-miR-323b-5p hsa-miR-324-3p hsa-miR-324-5p hsa-miR-326 hsa-miR-328-3p hsa-miR-328-5p hsa-miR-329-3p hsa-miR-329-5p hsa-miR-330-3p hsa-miR-330-5p hsa-miR-331-3p hsa-miR-331-5p hsa-miR-335-5p hsa-miR-337-3p hsa-miR-338-3p hsa-miR-338-5p
hsa-miR-339-3p hsa-miR-33a-3p hsa-miR-33a-5p hsa-miR-33b-5p hsa-miR-340-5p hsa-miR-342-3p hsa-miR-342-5p hsa-miR-345-5p hsa-miR-346 hsa-miR-34a-3p hsa-miR-34a-5p hsa-miR-34b-3p hsa-miR-34b-5p hsa-miR-34c-5p hsa-miR-3529-3p hsa-miR-3529-5p hsa-miR-3605-5p hsa-miR-3606-3p hsa-miR-3606-5p hsa-miR-3609 hsa-miR-361-3p hsa-miR-361-5p hsa-miR-3612 hsa-miR-3613-3p hsa-miR-3613-5p
hsa-miR-3614-3p hsa-miR-3614-5p hsa-miR-3616-3p hsa-miR-3616-5p hsa-miR-3617-5p hsa-miR-3619-3p hsa-miR-3619-5p hsa-miR-362-3p hsa-miR-362-5p hsa-miR-3620-3p hsa-miR-3622a-3p hsa-miR-3622b-3p hsa-miR-3622b-5p hsa-miR-363-3p hsa-miR-363-5p hsa-miR-3646 hsa-miR-3648 hsa-miR-3650 hsa-miR-3652 hsa-miR-3657 hsa-miR-3658 hsa-miR-3659 hsa-miR-365a-3p hsa-miR-365a-5p hsa-miR-365b-3p
hsa-miR-365b-5p hsa-miR-3661 hsa-miR-3662 hsa-miR-3663-3p hsa-miR-3663-5p hsa-miR-3664-5p hsa-miR-3665 hsa-miR-3666 hsa-miR-3667-3p hsa-miR-3668 hsa-miR-367-3p hsa-miR-367-5p hsa-miR-3671 hsa-miR-3672 hsa-miR-3675-3p hsa-miR-3678-3p hsa-miR-3678-5p hsa-miR-3679-3p hsa-miR-3680-3p hsa-miR-3681-3p hsa-miR-3682-5p hsa-miR-3685 hsa-miR-3686 hsa-miR-3688-5p hsa-miR-3689a-3p
hsa-miR-3689b-3p hsa-miR-3689c hsa-miR-3689d hsa-miR-369-3p hsa-miR-3690 hsa-miR-370-3p hsa-miR-3714 hsa-miR-371a-5p hsa-miR-371b-3p hsa-miR-371b-5p hsa-miR-372-3p hsa-miR-372-5p hsa-miR-373-3p hsa-miR-373-5p hsa-miR-374a-3p hsa-miR-374a-5p hsa-miR-374b-3p hsa-miR-374b-5p hsa-miR-374c-5p hsa-miR-375-3p hsa-miR-376a-3p hsa-miR-376b-3p hsa-miR-376c-3p hsa-miR-377-3p hsa-miR-377-5p
hsa-miR-378a-3p hsa-miR-378a-5p hsa-miR-378b hsa-miR-378c hsa-miR-378d hsa-miR-378e hsa-miR-378f hsa-miR-378h hsa-miR-378i hsa-miR-378j hsa-miR-379-5p hsa-miR-380-5p hsa-miR-381-3p hsa-miR-382-3p hsa-miR-383-5p hsa-miR-384 hsa-miR-3907 hsa-miR-3909 hsa-miR-3910 hsa-miR-3911 hsa-miR-3914 hsa-miR-3915 hsa-miR-3916 hsa-miR-3919 hsa-miR-3921
hsa-miR-3922-5p hsa-miR-3924 hsa-miR-3925-3p hsa-miR-3925-5p hsa-miR-3926 hsa-miR-3927-3p hsa-miR-3927-5p hsa-miR-3928-3p hsa-miR-3929 hsa-miR-3934-5p hsa-miR-3936 hsa-miR-3937 hsa-miR-3940-3p hsa-miR-3940-5p hsa-miR-3941 hsa-miR-3972 hsa-miR-3973 hsa-miR-3975 hsa-miR-3976 hsa-miR-3978 hsa-miR-409-3p hsa-miR-410-3p hsa-miR-410-5p hsa-miR-412-3p hsa-miR-421
hsa-miR-422a hsa-miR-423-3p hsa-miR-423-5p hsa-miR-424-5p hsa-miR-425-3p hsa-miR-425-5p hsa-miR-4252 hsa-miR-4253 hsa-miR-4254 hsa-miR-4256 hsa-miR-4257 hsa-miR-4258 hsa-miR-4260 hsa-miR-4261 hsa-miR-4263 hsa-miR-4265 hsa-miR-4267 hsa-miR-4268 hsa-miR-4270 hsa-miR-4271 hsa-miR-4272 hsa-miR-4273 hsa-miR-4275 hsa-miR-4276 hsa-miR-4277
hsa-miR-4279 hsa-miR-4280 hsa-miR-4281 hsa-miR-4282 hsa-miR-4283 hsa-miR-4284 hsa-miR-4286 hsa-miR-4287 hsa-miR-4289 hsa-miR-429 hsa-miR-4290 hsa-miR-4291 hsa-miR-4292 hsa-miR-4294 hsa-miR-4295 hsa-miR-4296 hsa-miR-4297 hsa-miR-4300 hsa-miR-4301 hsa-miR-4302 hsa-miR-4306 hsa-miR-4307 hsa-miR-4308 hsa-miR-431-5p hsa-miR-4310
hsa-miR-4311 hsa-miR-4313 hsa-miR-4314 hsa-miR-4315 hsa-miR-4316 hsa-miR-4317 hsa-miR-4318 hsa-miR-432-3p hsa-miR-4320 hsa-miR-4321 hsa-miR-4322 hsa-miR-4324 hsa-miR-4325 hsa-miR-4326 hsa-miR-4328 hsa-miR-4329 hsa-miR-433-3p hsa-miR-4418 hsa-miR-4420 hsa-miR-4423-5p hsa-miR-4424 hsa-miR-4425 hsa-miR-4426 hsa-miR-4427 hsa-miR-4428
hsa-miR-4430 hsa-miR-4433a-3p hsa-miR-4433b-3p hsa-miR-4434 hsa-miR-4436a hsa-miR-4436b-3p hsa-miR-4438 hsa-miR-4441 hsa-miR-4446-3p hsa-miR-4446-5p hsa-miR-4450 hsa-miR-4451 hsa-miR-4453 hsa-miR-4454 hsa-miR-4455 hsa-miR-4458 hsa-miR-4464 hsa-miR-4467 hsa-miR-4468 hsa-miR-4469 hsa-miR-4474-5p hsa-miR-4478 hsa-miR-448 hsa-miR-4480 hsa-miR-4481
hsa-miR-4482-5p hsa-miR-4483 hsa-miR-4487 hsa-miR-4488 hsa-miR-4491 hsa-miR-4495 hsa-miR-4496 hsa-miR-4497 hsa-miR-449a hsa-miR-449b-3p hsa-miR-449b-5p hsa-miR-449c-5p hsa-miR-4500 hsa-miR-4502 hsa-miR-4504 hsa-miR-4505 hsa-miR-4506 hsa-miR-4507 hsa-miR-450a-2-3p hsa-miR-450a-5p hsa-miR-450b-3p hsa-miR-450b-5p hsa-miR-4510 hsa-miR-4514 hsa-miR-4516
hsa-miR-4517 hsa-miR-451a hsa-miR-451b hsa-miR-452-5p hsa-miR-4524a-3p hsa-miR-4524a-5p hsa-miR-4524b-3p hsa-miR-4524b-5p hsa-miR-4527 hsa-miR-4528 hsa-miR-4531 hsa-miR-4533 hsa-miR-4534 hsa-miR-4537 hsa-miR-4538 hsa-miR-454-3p hsa-miR-454-5p hsa-miR-455-3p hsa-miR-455-5p hsa-miR-4632-5p hsa-miR-4633-3p hsa-miR-4635 hsa-miR-4638-3p hsa-miR-4638-5p hsa-miR-4639-3p
hsa-miR-4640-5p hsa-miR-4641 hsa-miR-4642 hsa-miR-4643 hsa-miR-4644 hsa-miR-4645-3p hsa-miR-4645-5p hsa-miR-4646-5p hsa-miR-4647 hsa-miR-4648 hsa-miR-4649-3p hsa-miR-4650-3p hsa-miR-4650-5p hsa-miR-4651 hsa-miR-4653-5p hsa-miR-4654 hsa-miR-4657 hsa-miR-4658 hsa-miR-4659a-3p hsa-miR-4659b-3p hsa-miR-466 hsa-miR-4660 hsa-miR-4662b hsa-miR-4664-5p hsa-miR-4666a-3p
hsa-miR-4666a-5p hsa-miR-4666b hsa-miR-4667-3p hsa-miR-4668-3p hsa-miR-4668-5p hsa-miR-4669 hsa-miR-4672 hsa-miR-4673 hsa-miR-4675 hsa-miR-4676-5p hsa-miR-4677-5p hsa-miR-4678 hsa-miR-4680-3p hsa-miR-4680-5p hsa-miR-4681 hsa-miR-4682 hsa-miR-4684-5p hsa-miR-4685-3p hsa-miR-4685-5p hsa-miR-4687-5p hsa-miR-4688 hsa-miR-4689 hsa-miR-4690-3p hsa-miR-4691-3p hsa-miR-4691-5p
hsa-miR-4692 hsa-miR-4693-3p hsa-miR-4693-5p hsa-miR-4694-3p hsa-miR-4695-3p hsa-miR-4695-5p hsa-miR-4697-3p hsa-miR-4697-5p hsa-miR-4698 hsa-miR-4700-3p hsa-miR-4703-3p hsa-miR-4706 hsa-miR-4708-5p hsa-miR-4709-3p hsa-miR-4710 hsa-miR-4711-5p hsa-miR-4712-5p hsa-miR-4714-5p hsa-miR-4715-3p hsa-miR-4715-5p hsa-miR-4716-3p hsa-miR-4717-3p hsa-miR-4717-5p hsa-miR-4718 hsa-miR-4719
hsa-miR-4720-3p hsa-miR-4720-5p hsa-miR-4721 hsa-miR-4722-3p hsa-miR-4722-5p hsa-miR-4723-3p hsa-miR-4724-5p hsa-miR-4725-3p hsa-miR-4725-5p hsa-miR-4726-3p hsa-miR-4726-5p hsa-miR-4727-5p hsa-miR-4728-5p hsa-miR-4731-3p hsa-miR-4731-5p hsa-miR-4732-3p hsa-miR-4732-5p hsa-miR-4734 hsa-miR-4735-3p hsa-miR-4735-5p hsa-miR-4736 hsa-miR-4739 hsa-miR-4741 hsa-miR-4742-3p hsa-miR-4745-5p
hsa-miR-4746-3p hsa-miR-4747-5p hsa-miR-4748 hsa-miR-4749-3p hsa-miR-4749-5p hsa-miR-4750-3p hsa-miR-4753-3p hsa-miR-4753-5p hsa-miR-4755-3p hsa-miR-4756-3p hsa-miR-4756-5p hsa-miR-4757-3p hsa-miR-4757-5p hsa-miR-4758-3p hsa-miR-4761-3p hsa-miR-4761-5p hsa-miR-4763-3p hsa-miR-4764-5p hsa-miR-4768-3p hsa-miR-4768-5p hsa-miR-4769-5p hsa-miR-4770 hsa-miR-4773 hsa-miR-4775 hsa-miR-4776-5p
hsa-miR-4778-3p hsa-miR-4778-5p hsa-miR-4779 hsa-miR-4781-3p hsa-miR-4782-5p hsa-miR-4783-5p hsa-miR-4784 hsa-miR-4786-5p hsa-miR-4789-3p hsa-miR-4789-5p hsa-miR-4790-3p hsa-miR-4790-5p hsa-miR-4793-5p hsa-miR-4795-3p hsa-miR-4795-5p hsa-miR-4796-3p hsa-miR-4797-5p hsa-miR-4799-3p hsa-miR-4799-5p hsa-miR-4801 hsa-miR-4803 hsa-miR-4804-3p hsa-miR-4804-5p hsa-miR-483-3p hsa-miR-483-5p
hsa-miR-484 hsa-miR-485-5p hsa-miR-486-3p hsa-miR-486-5p hsa-miR-487a-3p hsa-miR-487b-3p hsa-miR-488-3p hsa-miR-488-5p hsa-miR-490-3p hsa-miR-490-5p hsa-miR-491-3p hsa-miR-491-5p hsa-miR-492 hsa-miR-493-3p hsa-miR-493-5p hsa-miR-494-3p hsa-miR-495-3p hsa-miR-495-5p hsa-miR-496 hsa-miR-497-3p hsa-miR-497-5p hsa-miR-498-5p hsa-miR-4999-5p hsa-miR-499a-3p hsa-miR-499a-5p
hsa-miR-499b-3p hsa-miR-5000-3p hsa-miR-5000-5p hsa-miR-5001-3p hsa-miR-5002-5p hsa-miR-5003-5p hsa-miR-5006-5p hsa-miR-5007-5p hsa-miR-5008-5p hsa-miR-5009-3p hsa-miR-5009-5p hsa-miR-500a-3p hsa-miR-500a-5p hsa-miR-500b-3p hsa-miR-500b-5p hsa-miR-501-3p hsa-miR-501-5p hsa-miR-5010-3p hsa-miR-5011-5p hsa-miR-502-3p hsa-miR-502-5p hsa-miR-503-3p hsa-miR-503-5p hsa-miR-504-3p hsa-miR-504-5p
hsa-miR-505-3p hsa-miR-505-5p hsa-miR-506-3p hsa-miR-506-5p hsa-miR-507 hsa-miR-508-3p hsa-miR-508-5p hsa-miR-5087 hsa-miR-5088-3p hsa-miR-5089-3p hsa-miR-5089-5p hsa-miR-509-3-5p hsa-miR-509-5p hsa-miR-5091 hsa-miR-5093 hsa-miR-510-3p hsa-miR-512-5p hsa-miR-513a-3p hsa-miR-513a-5p hsa-miR-513b-3p hsa-miR-513b-5p hsa-miR-513c-3p hsa-miR-513c-5p hsa-miR-514a-5p hsa-miR-514b-5p
hsa-miR-515-3p hsa-miR-515-5p hsa-miR-516b-5p hsa-miR-5187-3p hsa-miR-5189-5p hsa-miR-518c-3p hsa-miR-518c-5p hsa-miR-5190 hsa-miR-5192 hsa-miR-5193 hsa-miR-5194 hsa-miR-5195-3p hsa-miR-5196-3p hsa-miR-5196-5p hsa-miR-5197-3p hsa-miR-5197-5p hsa-miR-519a-3p hsa-miR-519b-3p hsa-miR-519c-3p hsa-miR-519d-3p hsa-miR-519e-3p hsa-miR-519e-5p hsa-miR-520a-3p hsa-miR-520a-5p hsa-miR-520b-3p
hsa-miR-520c-3p hsa-miR-520e-3p hsa-miR-520f-5p hsa-miR-520g-3p hsa-miR-520h hsa-miR-522-3p hsa-miR-525-5p hsa-miR-526b-3p hsa-miR-526b-5p hsa-miR-539-5p hsa-miR-541-3p hsa-miR-541-5p hsa-miR-542-3p hsa-miR-542-5p hsa-miR-543 hsa-miR-544a hsa-miR-544b hsa-miR-545-3p hsa-miR-548a-5p hsa-miR-548ab hsa-miR-548ad-5p hsa-miR-548ae-3p hsa-miR-548ae-5p hsa-miR-548ah-3p hsa-miR-548ah-5p
hsa-miR-548aj-3p hsa-miR-548aj-5p hsa-miR-548ak hsa-miR-548am-3p hsa-miR-548am-5p hsa-miR-548an hsa-miR-548ap-5p hsa-miR-548aq-3p hsa-miR-548aq-5p hsa-miR-548ar-5p hsa-miR-548as-5p hsa-miR-548au-3p hsa-miR-548au-5p hsa-miR-548av-3p hsa-miR-548av-5p hsa-miR-548aw hsa-miR-548ay-5p hsa-miR-548az-5p hsa-miR-548b-5p hsa-miR-548bb-5p hsa-miR-548c-3p hsa-miR-548c-5p hsa-miR-548d-3p hsa-miR-548d-5p hsa-miR-548e-3p
hsa-miR-548f-5p hsa-miR-548g-3p hsa-miR-548g-5p hsa-miR-548h-5p hsa-miR-548i hsa-miR-548j-3p hsa-miR-548j-5p hsa-miR-548k hsa-miR-548l hsa-miR-548m hsa-miR-548n hsa-miR-548o-5p hsa-miR-548s hsa-miR-548t-5p hsa-miR-548u hsa-miR-548v hsa-miR-548w hsa-miR-548x-3p hsa-miR-548x-5p hsa-miR-548y hsa-miR-550a-3-5p hsa-miR-550a-3p hsa-miR-550a-5p hsa-miR-550b-2-5p hsa-miR-551b-5p
hsa-miR-552-3p hsa-miR-552-5p hsa-miR-556-5p hsa-miR-557 hsa-miR-5571-3p hsa-miR-5571-5p hsa-miR-5572 hsa-miR-5579-3p hsa-miR-558 hsa-miR-5580-3p hsa-miR-5581-3p hsa-miR-5581-5p hsa-miR-5582-3p hsa-miR-5582-5p hsa-miR-5583-3p hsa-miR-5584-5p hsa-miR-5586-3p hsa-miR-5587-3p hsa-miR-5587-5p hsa-miR-5588-5p hsa-miR-5589-5p hsa-miR-559 hsa-miR-5590-3p hsa-miR-5591-3p hsa-miR-5591-5p
hsa-miR-561-5p hsa-miR-563 hsa-miR-564 hsa-miR-567 hsa-miR-568 hsa-miR-5680 hsa-miR-5681a hsa-miR-5681b hsa-miR-5682 hsa-miR-5684 hsa-miR-5685 hsa-miR-5688 hsa-miR-569 hsa-miR-5690 hsa-miR-5691 hsa-miR-5692a hsa-miR-5692b hsa-miR-5692c hsa-miR-5693 hsa-miR-5694 hsa-miR-5698 hsa-miR-5699-5p hsa-miR-570-3p hsa-miR-5700 hsa-miR-5701
hsa-miR-5702 hsa-miR-5703 hsa-miR-5706 hsa-miR-571 hsa-miR-572 hsa-miR-573 hsa-miR-5739 hsa-miR-574-3p hsa-miR-574-5p hsa-miR-575 hsa-miR-576-3p hsa-miR-576-5p hsa-miR-577 hsa-miR-578 hsa-miR-5787 hsa-miR-579-3p hsa-miR-580-3p hsa-miR-581 hsa-miR-582-5p hsa-miR-583 hsa-miR-584-5p hsa-miR-585-3p hsa-miR-586 hsa-miR-587 hsa-miR-589-3p
hsa-miR-590-3p hsa-miR-590-5p hsa-miR-591 hsa-miR-593-3p hsa-miR-593-5p hsa-miR-595 hsa-miR-598-5p hsa-miR-599 hsa-miR-603 hsa-miR-605-5p hsa-miR-606 hsa-miR-607 hsa-miR-6072 hsa-miR-6073 hsa-miR-6074 hsa-miR-6077 hsa-miR-608 hsa-miR-6081 hsa-miR-6085 hsa-miR-6086 hsa-miR-6088 hsa-miR-6089 hsa-miR-6090 hsa-miR-610 hsa-miR-612
hsa-miR-6124 hsa-miR-6127 hsa-miR-6129 hsa-miR-613 hsa-miR-6130 hsa-miR-6132 hsa-miR-6133 hsa-miR-6134 hsa-miR-615-3p hsa-miR-615-5p hsa-miR-616-3p hsa-miR-616-5p hsa-miR-618 hsa-miR-619-3p hsa-miR-619-5p hsa-miR-621 hsa-miR-622 hsa-miR-624-3p hsa-miR-624-5p hsa-miR-625-3p hsa-miR-625-5p hsa-miR-630 hsa-miR-631 hsa-miR-633 hsa-miR-637
hsa-miR-638 hsa-miR-639 hsa-miR-640 hsa-miR-641 hsa-miR-642a-3p hsa-miR-642a-5p hsa-miR-642b-3p hsa-miR-642b-5p hsa-miR-644a hsa-miR-645 hsa-miR-646 hsa-miR-6499-3p hsa-miR-650 hsa-miR-6500-3p hsa-miR-6500-5p hsa-miR-6501-3p hsa-miR-6501-5p hsa-miR-6502-5p hsa-miR-6503-3p hsa-miR-6503-5p hsa-miR-6504-3p hsa-miR-6506-5p hsa-miR-6507-5p hsa-miR-6508-3p hsa-miR-651-3p
hsa-miR-6511a-5p hsa-miR-6512-3p hsa-miR-6513-3p hsa-miR-6513-5p hsa-miR-6514-3p hsa-miR-6515-3p hsa-miR-6516-3p hsa-miR-6516-5p hsa-miR-652-3p hsa-miR-653-3p hsa-miR-653-5p hsa-miR-654-3p hsa-miR-655-3p hsa-miR-655-5p hsa-miR-657 hsa-miR-658 hsa-miR-660-3p hsa-miR-660-5p hsa-miR-663a hsa-miR-664a-3p hsa-miR-665 hsa-miR-668-3p hsa-miR-670-3p hsa-miR-670-5p hsa-miR-671-5p
hsa-miR-6715a-3p hsa-miR-6715b-3p hsa-miR-6716-3p hsa-miR-6716-5p hsa-miR-6720-5p hsa-miR-6721-5p hsa-miR-6722-3p hsa-miR-6726-5p hsa-miR-6727-3p hsa-miR-6728-3p hsa-miR-6728-5p hsa-miR-6730-3p hsa-miR-6731-3p hsa-miR-6731-5p hsa-miR-6732-5p hsa-miR-6733-5p hsa-miR-6734-3p hsa-miR-6734-5p hsa-miR-6735-3p hsa-miR-6735-5p hsa-miR-6736-3p hsa-miR-6737-5p hsa-miR-6738-3p hsa-miR-6738-5p hsa-miR-6739-3p
hsa-miR-6739-5p hsa-miR-6740-5p hsa-miR-6741-3p hsa-miR-6742-3p hsa-miR-6743-5p hsa-miR-6744-3p hsa-miR-6745 hsa-miR-6746-5p hsa-miR-6747-3p hsa-miR-6747-5p hsa-miR-6748-3p hsa-miR-6748-5p hsa-miR-6749-3p hsa-miR-6749-5p hsa-miR-675-5p hsa-miR-6751-5p hsa-miR-6752-3p hsa-miR-6752-5p hsa-miR-6753-3p hsa-miR-6753-5p hsa-miR-6754-3p hsa-miR-6754-5p hsa-miR-6755-5p hsa-miR-6756-3p hsa-miR-6756-5p
hsa-miR-6757-3p hsa-miR-6757-5p hsa-miR-6758-3p hsa-miR-6758-5p hsa-miR-6759-5p hsa-miR-676-5p hsa-miR-6760-5p hsa-miR-6761-5p hsa-miR-6762-3p hsa-miR-6763-5p hsa-miR-6764-3p hsa-miR-6764-5p hsa-miR-6765-3p hsa-miR-6765-5p hsa-miR-6766-5p hsa-miR-6767-3p hsa-miR-6768-3p hsa-miR-6768-5p hsa-miR-6769a-5p hsa-miR-6769b-3p hsa-miR-6769b-5p hsa-miR-6770-3p hsa-miR-6770-5p hsa-miR-6771-3p hsa-miR-6771-5p
hsa-miR-6773-3p hsa-miR-6777-3p hsa-miR-6778-3p hsa-miR-6778-5p hsa-miR-6779-5p hsa-miR-6780a-3p hsa-miR-6780a-5p hsa-miR-6780b-5p hsa-miR-6781-3p hsa-miR-6782-3p hsa-miR-6783-3p hsa-miR-6785-5p hsa-miR-6786-3p hsa-miR-6787-3p hsa-miR-6787-5p hsa-miR-6788-5p hsa-miR-6789-3p hsa-miR-6789-5p hsa-miR-6790-3p hsa-miR-6790-5p hsa-miR-6791-3p hsa-miR-6791-5p hsa-miR-6792-3p hsa-miR-6793-5p hsa-miR-6794-5p
hsa-miR-6795-3p hsa-miR-6795-5p hsa-miR-6796-5p hsa-miR-6797-5p hsa-miR-6798-5p hsa-miR-6799-5p hsa-miR-6801-5p hsa-miR-6802-5p hsa-miR-6803-3p hsa-miR-6803-5p hsa-miR-6804-3p hsa-miR-6805-3p hsa-miR-6805-5p hsa-miR-6806-5p hsa-miR-6807-5p hsa-miR-6808-3p hsa-miR-6808-5p hsa-miR-6809-3p hsa-miR-6810-5p hsa-miR-6811-3p hsa-miR-6812-5p hsa-miR-6813-3p hsa-miR-6813-5p hsa-miR-6814-5p hsa-miR-6815-5p
hsa-miR-6816-5p hsa-miR-6817-3p hsa-miR-6818-5p hsa-miR-6819-3p hsa-miR-6819-5p hsa-miR-6821-3p hsa-miR-6824-3p hsa-miR-6825-5p hsa-miR-6826-3p hsa-miR-6827-5p hsa-miR-6828-3p hsa-miR-6829-3p hsa-miR-6829-5p hsa-miR-6830-5p hsa-miR-6831-5p hsa-miR-6832-3p hsa-miR-6832-5p hsa-miR-6833-3p hsa-miR-6833-5p hsa-miR-6835-5p hsa-miR-6836-3p hsa-miR-6836-5p hsa-miR-6837-5p hsa-miR-6838-3p hsa-miR-6838-5p
hsa-miR-6839-5p hsa-miR-6840-3p hsa-miR-6841-3p hsa-miR-6841-5p hsa-miR-6842-3p hsa-miR-6842-5p hsa-miR-6843-3p hsa-miR-6845-3p hsa-miR-6846-3p hsa-miR-6846-5p hsa-miR-6847-3p hsa-miR-6847-5p hsa-miR-6848-3p hsa-miR-6848-5p hsa-miR-6849-3p hsa-miR-6851-5p hsa-miR-6852-3p hsa-miR-6852-5p hsa-miR-6853-5p hsa-miR-6854-5p hsa-miR-6855-5p hsa-miR-6856-5p hsa-miR-6857-5p hsa-miR-6858-3p hsa-miR-6858-5p
hsa-miR-6859-3p hsa-miR-6859-5p hsa-miR-6860 hsa-miR-6862-5p hsa-miR-6864-3p hsa-miR-6865-5p hsa-miR-6866-3p hsa-miR-6866-5p hsa-miR-6867-3p hsa-miR-6867-5p hsa-miR-6868-3p hsa-miR-6868-5p hsa-miR-6869-5p hsa-miR-6870-3p hsa-miR-6871-3p hsa-miR-6871-5p hsa-miR-6872-3p hsa-miR-6873-3p hsa-miR-6873-5p hsa-miR-6874-5p hsa-miR-6875-3p hsa-miR-6875-5p hsa-miR-6877-3p hsa-miR-6878-3p hsa-miR-6878-5p
hsa-miR-6879-5p hsa-miR-6880-5p hsa-miR-6881-3p hsa-miR-6882-3p hsa-miR-6882-5p hsa-miR-6883-3p hsa-miR-6883-5p hsa-miR-6884-3p hsa-miR-6884-5p hsa-miR-6885-3p hsa-miR-6885-5p hsa-miR-6886-3p hsa-miR-6887-3p hsa-miR-6887-5p hsa-miR-6888-3p hsa-miR-6888-5p hsa-miR-6889-3p hsa-miR-6891-3p hsa-miR-6892-3p hsa-miR-6893-3p hsa-miR-6893-5p hsa-miR-6894-5p hsa-miR-7-1-3p hsa-miR-7-2-3p hsa-miR-7-5p
hsa-miR-708-3p hsa-miR-708-5p hsa-miR-7106-3p hsa-miR-7106-5p hsa-miR-7107-3p hsa-miR-7107-5p hsa-miR-7109-5p hsa-miR-711 hsa-miR-7110-3p hsa-miR-7110-5p hsa-miR-7111-3p hsa-miR-7112-3p hsa-miR-7113-3p hsa-miR-7113-5p hsa-miR-7114-5p hsa-miR-7150 hsa-miR-7151-3p hsa-miR-7152-3p hsa-miR-7152-5p hsa-miR-7154-3p hsa-miR-7154-5p hsa-miR-7155-3p hsa-miR-7156-5p hsa-miR-7157-5p hsa-miR-7158-3p
hsa-miR-7158-5p hsa-miR-7159-5p hsa-miR-7160-5p hsa-miR-7161-5p hsa-miR-7162-3p hsa-miR-718 hsa-miR-744-3p hsa-miR-744-5p hsa-miR-7515 hsa-miR-758-5p hsa-miR-761 hsa-miR-764 hsa-miR-765 hsa-miR-766-3p hsa-miR-766-5p hsa-miR-767-3p hsa-miR-767-5p hsa-miR-769-3p hsa-miR-769-5p hsa-miR-770-5p hsa-miR-7703 hsa-miR-7704 hsa-miR-7706 hsa-miR-7843-5p hsa-miR-7845-5p
hsa-miR-7847-3p hsa-miR-7849-3p hsa-miR-7851-3p hsa-miR-7853-5p hsa-miR-7854-3p hsa-miR-7855-5p hsa-miR-7856-5p hsa-miR-7973 hsa-miR-7974 hsa-miR-7975 hsa-miR-7977 hsa-miR-8052 hsa-miR-8054 hsa-miR-8056 hsa-miR-8058 hsa-miR-8060 hsa-miR-8062 hsa-miR-8063 hsa-miR-8064 hsa-miR-8065 hsa-miR-8066 hsa-miR-8068 hsa-miR-8069 hsa-miR-8071 hsa-miR-8073
hsa-miR-8076 hsa-miR-8077 hsa-miR-8078 hsa-miR-8080 hsa-miR-8082 hsa-miR-8083 hsa-miR-8085 hsa-miR-8485 hsa-miR-873-3p hsa-miR-873-5p hsa-miR-874-3p hsa-miR-874-5p hsa-miR-875-3p hsa-miR-875-5p hsa-miR-876-3p hsa-miR-877-3p hsa-miR-877-5p hsa-miR-885-3p hsa-miR-885-5p hsa-miR-887-3p hsa-miR-887-5p hsa-miR-888-3p hsa-miR-888-5p hsa-miR-889-3p hsa-miR-891a-3p
hsa-miR-891b hsa-miR-892a hsa-miR-892b hsa-miR-892c-5p hsa-miR-9-3p hsa-miR-9-5p hsa-miR-920 hsa-miR-921 hsa-miR-922 hsa-miR-924 hsa-miR-92a-1-5p hsa-miR-92a-2-5p hsa-miR-92a-3p hsa-miR-92b-3p hsa-miR-92b-5p hsa-miR-93-3p hsa-miR-93-5p hsa-miR-933 hsa-miR-936 hsa-miR-937-5p hsa-miR-938 hsa-miR-939-3p hsa-miR-939-5p hsa-miR-940 hsa-miR-942-3p
hsa-miR-942-5p hsa-miR-944 hsa-miR-95-3p hsa-miR-95-5p hsa-miR-9500 hsa-miR-96-5p hsa-miR-98-3p hsa-miR-98-5p hsa-miR-99a-5p hsa-miR-99b-5p
